# 8-amino-7-oxononanoate synthase activity

Organism: Arabidopsis thaliana
Source: Gene Ontology annotations
Aspect: molecular function
Evidence codes: IEA electronic annotation

Catalysis of the reaction: L-alanine + H+ + pimelyl-CoA = 8-amino-7-oxononanoate + CO2 + CoA.

Genes annotated directly (1):
- BIOF (biotin F): enables, IEA

Identifier: GO:0008710
Parent terms: is a acyltransferase activity, transferring groups other than amino-acyl groups
